Organism: Homo sapiens
Source: Enrichr library Rare Diseases AutoRIF Gene Lists
Set type: genes associated with a disease
Resource: https://amp.pharm.mssm.edu/geneshot/

Genes (197):
ABO, AHR, ALOX15, ALOX5, APCS, ARC, ARG1, BAK1, BID, BTK, C2, C3, C4A, C4B, C5, C6, C7, C9, CA2, CAD, CAPS, CASP1, CASP3, CASP8, CCL11,
CCL17, CCL2, CCL22, CCL24, CCL27, CCL3, CCL4, CCL5, CCR3, CCR4, CCR5, CCR7, CCS, CD14, CD163, CD19, CD1A, CD1D, CD207, CD209, CD28, CD34, CD36, CD38, CD4,
CD40, CD44, CD68, CD69, CD80, CD86, CD99, CDA, CDC42, CDR1, CDR2, CEACAM5, CEL, CIC, CLEC4C, CLEC7A, COCH, CR1, CRP, CSF3R, CTLA4, CTSG, CXCL1, CXCL10, CXCL8,
CXCL9, CXCR3, CYP3A4, CYP3A5, DHPS, DLD, EEA1, EPCAM, F2, FAS, FASLG, FCGR3B, FGF2, FOXA3, FOXP3, FST, G6PD, GAL, GANC, GAPDH, GATA3, GDA, GNE, GNLY, GPI,
GSTP1, HEBP1, HLA-A, HLA-B, HLA-C, HLA-DQB1, HLA-DRB1, HP, HSF1, ICAM1, ICOS, IDO1, IFNG, IL10, IL12A, IL12B, IL12RB1, IL12RB2, IL15, IL17C, IL18, IL23A, IL2RA, IL3RA, IL4,
IL5, IL6, INS, ITCH, KIT, KLHL27, LAT, LGALS3, LOX, MAL, MARS1, MBP, MEST, MIF, MIP, MKI67, MMP2, MMP3, MMP9, MOK, MOS, MSC, MYD88, NFE2L2, NIN,
NIT2, NKRF, NLRP3, NODAL, NOS2, NOTCH1, NTS, PALM, PARVA, PDC, PDCD1, PIP, PIR, PLB1, POMC, POR, PREP, PTS, PWP2, RAG1, RHO, RHOA, RORC, RP1, RP2,
SHBG, SOCS1, SOCS3, SOD1, SOD3, SRC, STAT4, SYK, TBX21, TEC, TGFB1, TLR1, TLR2, TLR4, TLR6, TLR9, TNF, TNFRSF18, TRH, TRPM2, TTPA, VDR

Gene set: Paracoccidioidomycosis
